# TG(22:0/22:2(13Z,16Z)/22:6(4Z,7Z,10Z,13Z,16Z,19Z))

Organism: Homo sapiens
Source: Harmonizome dataset HMDB Metabolites of Enzymes
Set type: metabolite
Association: protein-metabolite associations by manual literature curation
Measurement: association by literature curation

Genes (34):
- APOA1 (apolipoprotein A1)
- APOA4 (apolipoprotein A4)
- APOA5 (apolipoprotein A5)
- APOB (apolipoprotein B)
- APOC3 (apolipoprotein C3)
- APOE (apolipoprotein E)
- CD36 (CD36 molecule (CD36 blood group))
- CEL (carboxyl ester lipase)
- CES1 (carboxylesterase 1)
- CETP (cholesteryl ester transfer protein)
- CPT1A (carnitine palmitoyltransferase 1A)
- CPT1B (carnitine palmitoyltransferase 1B)
- CPT2 (carnitine palmitoyltransferase 2)
- DGAT1 (diacylglycerol O-acyltransferase 1)
- DGAT2 (diacylglycerol O-acyltransferase 2)
- LIPA (lipase A, lysosomal acid type)
- LIPC (lipase C, hepatic type)
- LIPE (lipase E, hormone sensitive type)
- LIPF (lipase F, gastric type)
- LIPG (lipase G, endothelial type)
- LPL (lipoprotein lipase)
- MGLL (monoglyceride lipase)
- MOGAT1 (monoacylglycerol O-acyltransferase 1)
- MOGAT2 (monoacylglycerol O-acyltransferase 2)
- MOGAT3 (monoacylglycerol O-acyltransferase 3)
- MTTP (microsomal triglyceride transfer protein)
- P4HB (prolyl 4-hydroxylase subunit beta)
- PLB1 (phospholipase B1)
- PNLIP (pancreatic lipase)
- PNLIPRP1 (pancreatic lipase related protein 1)
- PNLIPRP2 (pancreatic lipase related protein 2 (gene/pseudogene))
- PNPLA3 (patatin like domain 3, 1-acylglycerol-3-phosphate O-acyltransferase)
- PNPLA4 (patatin like domain 4, phospholipase and triacylglycerol lipase)
- SLC27A1 (solute carrier family 27 member 1)

Link: http://www.hmdb.ca/metabolites/HMDB46779
